Organism: Homo sapiens
Source: Harmonizome dataset NURSA Protein Complexes
Set type: protein complex
Association: protein-protein complex associations by identification of protein in complex recovered using IP-MS
Measurement: protein complex by immuno-precipitation followed by mass spectrometry

Genes (146):
- LRRC10 (leucine rich repeat containing 10)
- EFTUD2 (elongation factor Tu GTP binding domain containing 2)
- MTA2 (metastasis associated 1 family member 2)
- FIP1L1 (factor interacting with PAPOLA and CPSF1)
- NAT10 (N-acetyltransferase 10)
- DHX9 (DExH-box helicase 9)
- TNPO2 (transportin 2)
- FLNA (filamin A)
- HSPA8 (heat shock protein family A (Hsp70) member 8)
- C1orf35 (chromosome 1 open reading frame 35)
- SPTBN1 (spectrin beta, non-erythrocytic 1)
- TUBB4B (tubulin beta 4B class IVb)
- VARS1 (valyl-tRNA synthetase 1)
- MATR3 (matrin 3)
- TOP1MT (DNA topoisomerase I mitochondrial)
- RBBP7 (RB binding protein 7, chromatin remodeling factor)
- HELLS (helicase, lymphoid specific)
- TOX4 (TOX high mobility group box family member 4)
- PHF8 (PHD finger protein 8)
- PCBP1 (poly(rC) binding protein 1)
- NFKB2 (nuclear factor kappa B subunit 2)
- USO1 (USO1 vesicle transport factor)
- NOLC1 (nucleolar and coiled-body phosphoprotein 1)
- HSP90AA1 (heat shock protein 90 alpha family class A member 1)
- MYH9 (myosin heavy chain 9)
- TUBA1C (tubulin alpha 1c)
- C12orf43 (chromosome 12 open reading frame 43)
- TOP2B (DNA topoisomerase II beta)
- TRIM21 (tripartite motif containing 21)
- ACTB (actin beta)
- PCBP3 (poly(rC) binding protein 3)
- EIF4A2 (eukaryotic translation initiation factor 4A2)
- TRIP13 (thyroid hormone receptor interactor 13)
- GPATCH4 (G-patch domain containing 4 (gene/pseudogene))
- EXOSC9 (exosome component 9)
- MARS1 (methionyl-tRNA synthetase 1)
- HNRNPA1 (heterogeneous nuclear ribonucleoprotein A1)
- WRNIP1 (WRN helicase interacting protein 1)
- RPLP0 (ribosomal protein lateral stalk subunit P0)
- RPL18 (ribosomal protein L18)
- EEF1A2 (eukaryotic translation elongation factor 1 alpha 2)
- PFKP (phosphofructokinase, platelet)
- ACTG1 (actin gamma 1)
- DDX17 (DEAD-box helicase 17)
- ALDOA (aldolase, fructose-bisphosphate A)
- CLTC (clathrin heavy chain)
- HRNR (hornerin)
- TUBA3E (tubulin alpha 3e)
- HMGXB4 (HMG-box containing 4)
- SFPQ (splicing factor proline and glutamine rich)
- RFC1 (replication factor C subunit 1)
- DDB1 (damage specific DNA binding protein 1)
- TUBA1B (tubulin alpha 1b)
- HNRNPR (heterogeneous nuclear ribonucleoprotein R)
- HSPA1B (heat shock protein family A (Hsp70) member 1B)
- TPR (translocated promoter region, nuclear basket protein)
- HSPA5 (heat shock protein family A (Hsp70) member 5)
- NHP2 (NHP2 ribonucleoprotein)
- HSPD1 (heat shock protein family D (Hsp60) member 1)
- SPTAN1 (spectrin alpha, non-erythrocytic 1)
- FLG2 (filaggrin 2)
- HSPA9 (heat shock protein family A (Hsp70) member 9)
- HSP90B1 (heat shock protein 90 beta family member 1)
- DSG1 (desmoglein 1)
- CDAN1 (codanin 1)
- MKI67 (marker of proliferation Ki-67)
- CDC5L (cell division cycle 5 like)
- TCOF1 (treacle ribosome biogenesis factor 1)
- RPL8 (ribosomal protein L8)
- NPM1 (nucleophosmin 1)
- POLR1A (RNA polymerase I subunit A)
- B3GLCT (beta 3-glucosyltransferase)
- KIF23 (kinesin family member 23)
- HNRNPU (heterogeneous nuclear ribonucleoprotein U)
- NOP56 (NOP56 ribonucleoprotein)
- TUBB (tubulin beta class I)
- RFC3 (replication factor C subunit 3)
- RACGAP1 (Rac GTPase activating protein 1)
- RBM39 (RNA binding motif protein 39)
- MSH2 (mutS homolog 2)
- PTBP1 (polypyrimidine tract binding protein 1)
- HNRNPK (heterogeneous nuclear ribonucleoprotein K)
- EPRS1 (glutamyl-prolyl-tRNA synthetase 1)
- PARP1 (poly(ADP-ribose) polymerase 1)
- SF3B3 (splicing factor 3b subunit 3)
- HDAC1 (histone deacetylase 1)
- POLR1D (RNA polymerase I and III subunit D)
- LMNA (lamin A/C)
- DSP (desmoplakin)
- NUCLEOLIN (nucleolin multifunctional protein)
- CHD4 (chromodomain helicase DNA binding protein 4)
- HSPA1L (heat shock protein family A (Hsp70) member 1 like)
- HSPB1 (heat shock protein family B (small) member 1)
- TUBB7P (tubulin beta 7 pseudogene)
- KNOP1 (lysine rich nucleolar protein 1)
- CCT4 (chaperonin containing TCP1 subunit 4)
- RIF1 (replication timing regulatory factor 1)
- DDX5 (DEAD-box helicase 5)
- GTF2I (general transcription factor IIi)
- TOP2A (DNA topoisomerase II alpha)
- ACTL6A (actin like 6A)
- QKI (QKI, KH domain containing RNA binding)
- EEF1D (eukaryotic translation elongation factor 1 delta)
- LARS1 (leucyl-tRNA synthetase 1)
- DDX21 (DExD-box helicase 21)
- NDRG1 (N-myc downstream regulated 1)
- SKIDA1 (SKI/DACH domain containing 1)
- GNL3L (G protein nucleolar 3 like)
- NOP2 (NOP2 nucleolar protein)
- ACTC1 (actin alpha cardiac muscle 1)
- SNRPD1 (small nuclear ribonucleoprotein D1 polypeptide)
- NONO (non-POU domain containing octamer binding)
- POLR1B (RNA polymerase I subunit B)
- CCT8 (chaperonin containing TCP1 subunit 8)
- DKC1 (dyskerin pseudouridine synthase 1)
- TUBB2A (tubulin beta 2A class IIa)
- RBM28 (RNA binding motif protein 28)
- DDX39A (DExD-box helicase 39A)
- RELA (RELA proto-oncogene, NF-kB subunit)
- RFC4 (replication factor C subunit 4)
- EEF1A1 (eukaryotic translation elongation factor 1 alpha 1)
- API5 (apoptosis inhibitor 5)
- RPL7 (ribosomal protein L7)
- IQGAP1 (IQ motif containing GTPase activating protein 1)
- SMARCB1 (SWI/SNF related BAF chromatin remodeling complex subunit B1)
- CNOT2 (CCR4-NOT transcription complex subunit 2)
- SEPTIN2 (septin 2)
- GTF3C2 (general transcription factor IIIC subunit 2)
- HNRNPM (heterogeneous nuclear ribonucleoprotein M)
- NOP58 (NOP58 ribonucleoprotein)
- DCD (dermcidin)
- NUMA1 (nuclear mitotic apparatus protein 1)
- ZFR (zinc finger RNA binding protein)
- HSPA2 (heat shock protein family A (Hsp70) member 2)
- TOP1 (DNA topoisomerase I)
- PCBP2 (poly(rC) binding protein 2)
- HSPA6 (heat shock protein family A (Hsp70) member 6)
- UBA52 (ubiquitin A-52 residue ribosomal protein fusion product 1)
- HSP90AB1 (heat shock protein 90 alpha family class B member 1)
- CNOT7 (CCR4-NOT transcription complex subunit 7)
- RPL11 (ribosomal protein L11)
- RPS14 (ribosomal protein S14)
- RPL7A (ribosomal protein L7a)
- SMARCC2 (SWI/SNF related BAF chromatin remodeling complex subunit C2)
- TUBB6 (tubulin beta 6 class V)
- RARS1 (arginyl-tRNA synthetase 1)

Gene list: BL57 (HELLS)
